Organism: Canis lupus familiaris
Source: Gene Ontology annotations
Aspect: biological process
Evidence codes: IEA electronic annotation

Genes annotated directly (2):
- GPR183 (G protein-coupled receptor 183): involved in, IEA
- C17orf99: involved in, IEA

Further genes annotated to more specific terms (9):
- DOCK10 (dedicator of cytokinesis 10)
- DOCK11 (dedicator of cytokinesis 11)
- IL21 (interleukin 21)
- LFNG (LFNG O-fucosylpeptide 3-beta-N-acetylglucosaminyltransferase)
- NFKBIZ (NFKB inhibitor zeta)
- NOTCH2 (notch receptor 2)
- PTK2B (protein tyrosine kinase 2 beta)
- SPI1 (Spi-1 proto-oncogene)
- ST3GAL1 (ST3 beta-galactoside alpha-2,3-sialyltransferase 1)

GO term: mature B cell differentiation involved in immune response
The process in which a naive B cell acquires the specialized features of a mature or memory B cell during an immune response.
Identifier: GO:0002313
Parent terms: is a B cell activation involved in immune response; is a mature B cell differentiation
Child terms with annotated genes: germinal center B cell differentiation (2); marginal zone B cell differentiation (5); follicular B cell differentiation (1); plasma cell differentiation (1); memory B cell differentiation (1)
